Organism: Homo sapiens
Source: Enrichr library Azimuth 2023
Set type: marker genes of a cell type
Resource: https://azimuth.hubmapconsortium.org/

Genes (9):
SOX10 ST6GALNAC2 NT5C PRIMA1 CDH19 LINC01505 HCFC1R1 ATP6AP1 ABLIM3

Gene list: Fetal Development-L2-Stomach-ENS Glia
